monoatomic cation transmembrane transporter activity
Candida tropicalis MYA-3404, Gene Ontology annotations

Enables the transfer of cation from one side of a membrane to the other.

Identifier: GO:0008324
Synonyms: transmembrane cation transporter activity
Parent terms: is a monoatomic ion transmembrane transporter activity
Child terms with annotated genes: monoatomic cation channel activity (10); proton transmembrane transporter activity (46); solute:monoatomic cation symporter activity (6); ATPase-coupled monoatomic cation transmembrane transporter activity (10); monoatomic cation efflux transmembrane transporter activity (1); metal ion transmembrane transporter activity (32)
Aspect: molecular function
Evidence codes: IEA electronic annotation

Genes annotated directly: enables, IEA (9):
- CTRG_03775 (metal cation transporter)
- CTRG_01409 (cation diffusion facilitator family transporter)
- VCX1 (Vcx1p)
- TRK1 (Trk1p)
- CTRG_04499 (uncharacterized protein)
- CTRG_01413 (cation diffusion facilitator family transporter)
- CTRG_00631 (uncharacterized protein)
- CTRG_02211 (Zn(2+) transporter)
- CTRG_03413 (uncharacterized protein)

Further genes annotated to more specific terms (72):
ALI1, ALR1, ARR3, ATP1, ATP16, ATP2, ATP20, ATP3, ATP4, ATP5, ATP7, CCH1, CNH1, CNT, COX13, COX4, COX5, COX6, COX8, COX9, CRP1, CTR1, CTR2, CTRG_00007, CTRG_00119,
CTRG_01411, CTRG_01700, CTRG_01741, CTRG_01848, CTRG_01849, CTRG_02046, CTRG_02400, CTRG_02762, CTRG_02912, CTRG_03603, CTRG_03659, CTRG_03757, CTRG_04098, CTRG_05195, CTRG_05349, CTRG_05431, CTRG_05824, CTRG_05841, CTRG_06184, CUP5, FESUR1, FTR1, FTR2, HAK1, HGT10,
MID1, MNR2, MRS2, MRS4, NHX1, NUP, PMA1, PMR1, QCR7, QCR8, QCR9, RIP1, STV1, TOK1, VMA11, VMA13, VMA4, VMA7, VPH1, WAL1, ZRT1, ZRT2
